FYPO:0010081
Schizosaccharomyces pombe, PomBase single-locus phenotype annotations

Identifier: FYPO:0010081

Genes whose perturbation gives this phenotype (1):
- swi1 (replication fork protection complex subunit Swi1): swi1delta (deletion, reporter gene assay) PMID:26990647
